Organism: Homo sapiens
Source: TFLink, small- and large-scale evidence (part 2 of 4)

Targets, continued:
BRD3OS, NUMB, ITGAE, IGF2BP1, DPYS, NSMF, ZNF143, DNAJC30, PPP4R4, ERMP1, DDHD2, MIS12, RPP14, RNF208, TRIM47, HERC6, TRPM4, GORASP1, MIGA2, OSMR, PDS5B, RPUSD3, ACO2, SETD1B, DXO,
HSPA1A, COX6B2, CHMP1B, STXBP1, THBS1, LRR1, TSC22D2, LTAP1, SRD5A1, OR11A1, ZFHX4, ETNPPL, BOLL, ZMAT3, VGLL4, OTUD4, FBXL18, LRRC63, PTRH2, RSRC1, HNRNPM, SRPRA, SCRN2, KMT2E, OGFOD1,
PARP12, TOGARAM1, FBRSL1, TMEM132A, POPDC1, MAML3, BAP1, IDH1, ZKSCAN8, SPCS1, TMEM45A, PLEKHG7, TUFM, HDGFL2, UTRN, C1orf232, HJV, FAM229B, EIF4E3, BCL9, POU2F1, ATF2, PLEKHO1, CCDC122, CYB5R4,
ESYT1, SLC2A8, LRRC40, NDUFA11, SLC35F2, PTK2, CCDC39, AMIGO2, ADISSP, MGAT4B, LAIR1, NDUFC2, SNX18, HDAC9, BICRA, PRKAG2, SASH1, PAPSS1, AEBP2, MTG1, WIPF3, SMYD4, UBA52, SLC16A9, INSIG2,
PPM1N, UBIAD1, KCTD1, ZMAT2, GSTA4, LMNTD2, RWDD1, CCNK, REXO4, UPRT, HAUS3, TOP2A, KPNA2, EFR3B, TBX15, MYOM3, CHTF8, OXNAD1, FHL2, DR1, GALM, FKBP5, IMP4, INO80D, ATP1B2,
HYCC2, MGAT5, PSMA1, ZNF444, ZNF354B, CTNND1, C7orf25, COPS6, NMD3, VEGFA, ARFGEF2, WDFY1, LBX2, SPAAR, SMOX, IKBKG, SARS2, DCPS, EVX1, SLC30A5, TRAPPC2, ZFYVE9, LYRM7, G6PD, KCNK5,
CCDC59, NEK10, TUBGCP3, CDK17, GORAB, CARD9, HSPA4, OR5BS1, CEMIP, DLGAP1, SF3B4, SEMA4D, RHBDF1, CCDC102A, HGS, RPS10, RIPK2, LRRK2, SND1, KREMEN2, CSRP1, DHRS11, MAPRE3, PEX10, NAA20,
BTF3L4, RRP1, PPP2R1B, ZBTB41, BARX1, CCDC8, CXCL11, AZU1, YWHAH, FAM204A, ALDH1A2, TRAPPC8, SUGT1, AP1S1, LENG8, CHKB, MINAR1, SLC25A29, AOC1, CHLSN, P3H3, SUSD6, OAF, UBE2I, BEX4,
ZNF697, IZUMO1, GLMP, POLR2J, THOC1, ZNF740, ACBD4, ENOSF1, LIX1L, NSMCE2, RPS6KC1, RAB28, HSBP1L1, LACTB2, TNR, YAE1, GARNL3, LMO4, CDK2, LRP10, PLPP3, COMMD7, RAB10, ODF2, ZNF536,
STIM2, ZNF501, CITED2, BRINP1, MOB1A, DLX4, ARSK, ATL3, ISL2, SHLD1, TRBV3-1, SMNDC1, TTF2, DYRK1A, TMOD2, PRRT2, PGLYRP3, CASD1, ADAT3, MYRF, BBLN, RFC1, PTCH1, PPIP5K2, QRICH1,
CFAP119, MAP3K20, POLD1, SF3B6, TTC38, LRRN1, PRIMPOL, BAG1, RABGGTA, BAG5, ZDHHC16, NOP53, KRTAP10-6, AP3B1, FHDC1, PTDSS2, ARHGAP23, CDH11, TRMT112, TMEM14B, ARMCX6, HLA-C, NCAPD3, ATF7, TBC1D2B,
HMGN1, PERM1, TEX15, MIDN, NPC1, COQ9, ANKZF1, LRRC24, IL18BP, RNF187, RIPK1, EAF1, CHMP6, PDZRN3, CCDC43, RPL13, RTN4RL2, PLCG2, FAM135B, EXT2, CALR3, KANK4, TMCO1, LTBP2, ARHGEF4,
CCDC90B, CTIF, SPRED3, MAPK11, ZNF727, ALG9, SLC9A3, POLR1G, ZNF174, MAP3K12, OTOG, SDHAF2, WNT2B, BDKRB1, MDH2, BEND3, ACSL3, DCP1B, NDUFS5, REX1BD, CHD7, LOC101059915, CCNB1IP1, TOR1A, DEPDC4,
DHX30, TTC32, BMP6, GPR157, KATNAL1, COQ8A, ALDH3B1, FBXO32, NBPF11, CREBRF, NAALADL2, DUSP7, TMEM54, HES1, PUM3, SRP9, GABARAP, THOC3, NEO1, FAM86C1P, IL1RAP, GPR161, HNRNPA1, UTP4, NAGS,
MRPS11, ANO6, AGO2, PNMA2, COXFA4, P4HTM, CHUK, CCDC18, ZYX, FAM89B, TEPSIN, IFNA14, MXRA8, OSBP2, KCNH2, LIG3, HMGN3, CAMKK1, NFE2L2, SLFN12L, CEP350, HSPA5, SLC35E4, ZHX1, HERC4,
TMEM63B, TPI1, EIF4G3, HADHB, CNOT8, CPTP, KIFC2, CNEP1R1, SECISBP2L, ZNF792, INTS15, APC2, CLIP2, UTP6, ZNF99, PRELID2, SH3BP5L, GPR156, XK, RDH10, SDCBP, RDH11, QRSL1, CLN5, ZCWPW2,
IL23A, PCID2, NUDT18, NSMCE4A, KDM7A, DDX17, ZBTB46, SALL2, FBXO11, ARHGAP22, ZDBF2, COX7A2L, TRIM69, ANKRD11, GATAD2B, ANKRD20A8P, ACTR1A, JMJD6, HSPBAP1, KLHL22, UNC119, SPSB4, ENOPH1, SLC50A1, SBK1,
NCKAP1L, ATP6V1C2, DIS3L2, HTRA1, NEXN, ATP5MK, THEM4, B3GNT4, USP25, NIT2, CCDC7, ZNF30, MAPKBP1, ANTXRL, ATG10, C15orf40, KLK10, FLNC, RPL36, ISYNA1, DENND6A, DLST, TENM3, KCTD20, PLD5,
DIPK1A, NDUFAF1, GUK1, N4BP2L1, GRWD1, RNF180, NOTCH2, SDSL, IDS, ZNF606, PNMT, ZNF728, PTK6, LSM7, PEX7, ZGRF1, BUD23, PSIP1, CYB5B, TACC2, MARCHF10, MZT2B, CCNC, LPXN, PEDS1-UBE2V1,
ZNF10, N4BP2, RLF, ZBTB48, NKIRAS1, HNRNPUL1, TSR2, ATP2B4, MYO9A, TNFSF12, NR6A1, IL7, USP20, CENPBD1P, UBE2J1, RHOBTB3, ATP6AP1, MNX1, FAM174C, SLC38A10, VCPIP1, MCM10, HLA-A, PLOD3, UBE3B,
LCP1, XRCC1, MED26, PLEKHB1, VAPA, PTP4A1, C2orf68, TBC1D7, BRF1, DAZAP2, QPCTL, NMRK1, GIPC1, RLN1, RABGAP1, NREP, ANKRD37, WDR77, PSMD8, TBC1D10B, CCM2L, PAM16, ECHDC2, SLF2, CDK5RAP1,
RASGEF1B, APOM, PITPNM1, TXNL4A, ATP1A1, FHL1, GET1, ST3GAL3, FAM13B, FAM20B, SLC25A39, NOB1, TBC1D13, SLC61A1, DDB2, SAP18, MTX1, INAVA, TMEM134, TNFAIP2, PARG, SELENOW, FAM53C, IGLV2-8, SLC38A7,
DLX1, MRPL17, RBM14, PHF10, CDC6, TCF7L1, ZSCAN9, GFY, UBE2V1, INCENP, FOXQ1, MOSPD2, OSBPL1A, SIGLEC10, WDR37, KRABD5, LIMS1, SLC11A1, SGCE, CARINH, C3orf70, SPEF1, ALG6, SPEG, PGAM5,
NBEAL1, MYBPC2, TTC3, PDPN, BAP18, CCDC71, TEX38, FUT8, RNH1, MTR, SLTM, POM121L2, UBE2K, EPCIP, GLI2, IRF2BP1, NACA, WNT5B, PER1, SPINT2, GAK, PMS1, TOX, IFRD2, GTPBP4,
CCDC12, CNPY2, GMNN, FANCI, NIN, SLCO4A1, NVL, NELFA, CREG1, GGA2, PSMD2, SPEN, RTL10, DLG1, EN1, CRADD, SNRNP25, KIF13B, POPDC3, POGLUT2, NCALD, UGDH, GLIS2, LRRN2, WDR73,
INTU, GPI, TRIM16, PRR14L, PANX1, TMCO4, LXN, VDAC1, HOXC4, USP5, SNX16, PTPRE, CDKN1C, TEX22, ARHGAP12, WASHC4, NSFL1C, SNAP29, WDR90, TGIF2-RAB5IF, SLC25A33, ZNF32, TUBG1, FKSG49, ANKRD18B,
ADNP, CLCN6, SEC22B, C10orf143, PDLIM1, PAH, WDR83OS, SULF1, FZR1, SLC39A13, TRAF7, ZNF296, FLI1, LTB4R, SAV1, ANKRD36B, HSPA4L, EZH1, NIPSNAP3B, ZDHHC9, MTCL1, TGFBI, TBCD, POLH, CARS2,
ATP9B, ANKRD62, MFN2, SBF1, KCNE3, LAT, EMP3, CDKL2, ANKRD39, TMBIM6, NCBP3, PSMC2, SLC16A14, DCP2, NXT1, SHC4, CASP7, KIAA1614, LCMT1, RORC, SH3TC1, PDLIM2, RAPH1, PROSER3, DEPDC5,
PNP, CIART, CFDP1, MPO, PHKG2, GDF1, CRELD1, CHD3, NCLN, STRADB, STPG4, VANGL1, YKT6, FAM131A, CFAP298-TCP10L, ARL10, CPE, ZNF786, FUNDC1, CARM1, GJC1, FCHSD2, ZNF684, B3GNT5, DDX19A,
SCAMP4, FGL2, AP2A2, EIF2B2, KIAA0040, FAM193B, CLN6, INTS11, BRCA1, DEGS1, KDSR, COL1A1, SRI, ESD, LAMA5, CPAMD8, NUPR1, SSMEM1, PRDM6, ST6GALNAC4, EEF1AKMT1, NUDCD2, NPTX1, GSAP, EOMES,
NFATC2IP, USP54, HACD3, SULT2B1, TMEM219, MAD2L2, RAP1GDS1, ATAD5, SMO, ARL1, FBXL15, ICA1, FAM186A, HAO2, ATOSA, ZNF736, SYCP2, KLHL11, OAZ1, KLC3, GGH, GCK, SELENOS, SMIM43, MAP1LC3B2,
NUP210, SMARCD1, SUPT4H1, PPDPF, SLC36A4, ZCCHC24, PRRC2B, DNAI3, TMEM123, ABHD4, INTS8, ARFGAP2, ZNF671, GATD1, TRIM13, CUL3, KBTBD7, CUL4A, ZNF699, NXPH4, VLDLR, CRACD, BRSK2, ZNF12, STK32B,
CHD9, ZNF92, RPS19, SMAD5, ATP6V1D, MMP20, ADGRG4, KCNAB2, IFT70A, PLXNB1, KPNA6, GLI3, CCDC32, NOL9, PAX5, NOP14, CNOT9, WAPL, GEMIN4, NAGLU, NSDHL, MPC1, ZFP30, MX1, ROPN1L,
CERK, EIF3A, EFTUD2, NARF, MMAB, RNF145, RAPGEF6, GDA, TNFRSF11A, TRIM32, WASHC2A, ACE, PHPT1, NUP98, PRKAG1, MIEF2, GCLM, SLC30A4, DUSP23, PFDN5, TMEM53, WEE1, ENPP3, FMN2, TBC1D15,
LEMD1, SLC6A15, TMEM61, EEF1B2, WDR87, USP39, UBXN4, BSN, PDXK, CHST10, AMD1, POLE4, CDK13, CERS5, RPL4, ZNF492, MT1E, GLI1, SLCO4C1, RUNDC3A, PRR36, RABGAP1L, HAVCR2, SCAF1, NRL,
SVBP, MPPE1, GRB14, RGS10, SHISA4, SETD4, IDH3G, CDAN1, PSTK, GLYCTK, IER5L, ZNG1C, DUOXA1, PCNA, FAM78A, CS, NAPRT, PACS2, BICRAL, GALNS, FBXO48, DEPDC7, HESX1, CD274, TGOLN2,
UQCRB, VPS37C, GTF3C1, TXNL1, CGREF1, EPO, GLRX3, ZNF346, ADCY2, NSD1, STAG2, FOSB, DNAH9, REPS1, INPP5B, SELENOK, RAP2C, PITX2, AP5M1, TRAPPC9, QTRT2, CDIPT, WTIP, TBC1D2, PLPBP,
LSM4, IZUMO4, HEBP2, ADCY3, MAF1, GIN1, TMEM41A, CNOT12, LNX1, ID2, OPRL1, CLDN23, ZNF316, PRDX4, SCN2A, H3-3A, TERT, DUSP10, APLP1, ARRDC4, TRAJ54, ZNF276, FBXO34, AURKB, HYI,
COQ8B, TMEM117, POLR1B, ZNF543, EXOC3L1, SOCS3, HUNK, CCDC85B, ACP2, ERGIC3, ADD2, GPCPD1, TNFRSF6B, AFAP1L1, MCTP2, NAA38, LY75, GNB1L, ABHD11, LOC645967, CRK, PDSS2, ZNF696, COX5B, CAMKMT,
CWC25, AHRR, IRX5, SP3, TMEM35B, ISCA2, PRDX6, RUFY1, RNF20, IRAK4, HSPA6, MCRIP2, PTPN6, GRK2, HEPACAM, DYNLT2, SH3GLB1, ZNF614, SEPHS1, DRC4, STAT2, ZNF717, ARL2, SPTSSB, INSRR,
CCDC15, CD68, HSPA13, C1orf50, H4C7, CNOT6, RNASE4, H2BC21, UQCC5, CCDC150, SAA2, EN2, HSPB9, CEACAM21, ATP8B1, NUCLEOLIN, TCEA1, ZNF552, PHIP, MEGF9, SLC25A52, PEBP1, TUSC3, CCDC82, PAPOLA,
MYO5A, ZNF408, MTERF3, HPS3, HECTD2, MARCHF8, POLR1C, MAP1LC3A, ARC, SBF2, TSGA10, C11orf97, INTS10, ARNT2, ANKRD28, RTL8C, DAXX, MALL, TMEM167B, RRP7A, SYCE2, LIMK2, CGN, TEFM, PTPN2,
GJB5, CMC4, TMEM74B, D2HGDH, STN1, EPS15L1, CCDC157, NIPA1, HES4, MSC, PFKL, FBXO2, FBXW5, ZNF496, ABHD2, RGPD3, SOST, BNC1, PGAM1, TSPAN32, MAPK13, IGKV2D-40, S100A1, DKKL1, MTBP,
FBXO41, FAM3B, TRIM28, STOX1, EFHB, SMG1, KPTN, GSTT4, MED12L, PRKAR1A, TOR4A, ZBTB4, ANKHD1-EIF4EBP3, CPLANE2, PHLDA1, RASSF1, LPCAT3, GLO1, CES2, BDP1, YPEL4, KNDC1, LYSMD4, TRIM23, PLA2G15,
TLN2, CFAP206, CTNNA1, FGFBP3, CERCAM, TRPM2, PCDH10, ZNF662, PKP3, VDAC3, SLC44A2, CBX6, SPRYD3, SYCE3, PSAT1, ALG5, EFHD2, ZKSCAN5, ZNG1E, CT83, HEY1, WIPI2, PPIG, SETX, B3GNT2,
CMTM7, RAB13, THOP1, CEBPA, EHF, GFER, DFFA, TRMO, DBNL, WBP2, RHBG, ITK, TNPO3, ETS1, ICAM2, FBXO22, CD47, TMEM116, ADGRA2, MAX, MERTK, FAM114A2, ENOX1, VILL, KHDRBS3,
ZNF500, ST6GALNAC6, NUP58, ANKRD46, ZDHHC18, ACADM, SNN, ELOA, GNAI2, MED21, VAMP7, HRAS, SYCP2L, TRAF3IP2, WAC, KIAA1958, GREB1, SLCO3A1, SHOX2, CENPX, FANK1, CYP4F3, ZNF511-PRAP1, SHISA3, CAPN5,
APPL2, C1orf21, PPIC, R3HDM4, RASGRP1, ARHGAP45, PLEKHJ1, TRIP13, HDAC11, ZNF559, RO60, LRRC23, NF1, CYTH1, KIFBP, DTWD2, QTRT1, MAN2B1, KLC2, AMOTL2, NHLRC4, BAG4, APPL1, CHML, ABHD17B,
TSFM, WIZ, COX5A, DPAGT1, TESK2, CCDC34, CTSB, ZNHIT6, RALGDS, SLC6A11, NPSR1, LAMA4, FBN3, CUBN, C11orf71, SOX13, CCNJ, RNF151, USP16, RPS27L, IL23R, CHMP3, MPRIP, SH3PXD2B, RBM41,
TRIM7, ASCC1, SMIM23, RING1, TSTD1, TBC1D29P, IFT140, DGCR2, KRT10, DRD4, PFAS, GPATCH2L, FKBP2, NOS1, HINT1, PRKCE, TMEM43, HDAC3, FKBP1A, PBX2, NDUFA1, GSTO1, C2orf69, TIPE1, ZNF785,
LRP8, PYROXD2, RB1CC1, IGFBP1, PPP1R14C, SCGB3A1, CDK2AP1, ZNF74, AVIL, DNAJA4, FOXO6, CBX5, FAM114A1, CACNG8, AS3MT, BUB1, CDCA2, ACVR1, AP4B1, KISS1R, CCSER1, LRRC43, XBP1, RBPMS, ZNF3,
ITSN1, PPP6R2, RPL28, ZC3H10, NEMP2, RGL2, COBLL1, MDH1B, TRAPPC14, THADA, CTDSPL, LRRK1, SELENOF, GPR21, UXT, PBDC1, TRIM2, MYH14, ACVR2B, SLC27A5, VSTM2A, EIF3I, SYNGR4, NPTN, TAGLN2,
STK4, HASPIN, CTDNEP1, SLIT1, ARL16, SCP2, TRBV11-1, SCAND3, ANGEL2, AQR, ELMOD3, PLIN4, SLC68A1, EPHB6, GNL2, BCL2L12, MT1H, HSF2BP, CMAS, RAB1B, SLC25A45, PDCD11, LAMC1, L2HGDH, ZNF629,
DOC2A, CLPP, DAB2, RPGR, NRARP, UBE2L5, SPECC1L, DDX3X, GREB1L, SIDT2, VWA7, PITPNM3, GADD45G, POLI, MED8, CD163, SKAP1, TLX2, PRDX1, PPTC7, N4BP2L2, IGKV1D-8, DAGLA, EEIG2, ACSS3,
ACTR5, CADM3, TFIP11, PDIA3, TOP1, DORIP1, MRM3, DNA2, SREK1, SERPINB6, JAK1, DNAJC18, ATP11C, ZNF761, SCAMP3, SLC38A9, SMS, DKC1, CHURC1, PLEC, ZNF426, FGFR4, SFT2D2, MAP1S, CHGB,
NADK2, POLR3K, KCNG3, MAZ, SUPT16H, INTS13, PAK6, FBXL3, SURF1, PTGES2, SYAP1, CCDC69, ENGASE, NOL11, ARL3, KLHL27, LPIN1, WDR55, IL20RB, CAPN10, FBXW9, WDR91, CLP1, EGR2, APH1A,
TSC1, ACOT2, MPV17, PNMA8A, UBA1, CMPK2, GEMIN8, C3, ZNF681, GNG2, ATG2A, L3HYPDH, ERGIC2, RMDN1, CCAR1, TMEM67, RHNO1, ZC3H11D, PLCG1, ELOC, ZNF322, TKT, TSNARE1, RPS5, RASSF8,
GAN, RSL1D1, ARID4A, CDH18, ACTG1, GPRC5C, F2, BMPER, SMIM5, NHLRC2, CMTM6, CDH24, IRF6, TRAK2, CHSY1, PNPLA2, MGST2, PSMD6, KRTAP11-1, MROH8, FAM133B, RBSN, COX4I1, FUCA1, ZNF461,
CLU, GFM2, SEPTIN9, DCUN1D5, DNMT1, CENPV, TMEM247, PSMA7, RBBP6, CNNM3, HSPB6, CD300A, WLS, PSMD10, RAD51C, CFAP68, HES7, SLC12A8, MOK, KREMEN1, AZI2, LRRC61, DNLZ, HSPA2, GXYLT1,
DRAM1, APBA1, KIAA1549, ZNF266, FAHD2A, PCGF3, TMEM184A, PAFAH1B2, FBXO44, OR2H1, C6, KIAA1755, CHCHD6, OPLAH, BRK1, ZNF284, ANKRD36C, PIP4K2A, FAR2, NSD2, LRFN5, ZNF420, PRKCH, PRF1, MET,
HSF1, KATNB1, ATG13, DIABLO, CA13, DHCR7, FRG1, PPP1R21, STX12, LUC7L2, WRN, TRAF1, EXD3, KLF7, SLC35E2A, SPIN2B, ADD1, NOL10, PLXNA3, PCBD2, ATG4D, NOA1, RASL10A, CEP57, AGPAT4,
NLRP14, VWDE, RASA3, CARS1, GFUS, DLG5, MEAF6, GGCT, SNX7, WDR82, BHMT2, DUSP16, POLR3E, AAAS, MAPK9, DHCR24, NAMPT, DPH1, ABCC4, HOXD3, MKRN3, NOC2L, MNAT1, KDM4A, ACAP2,
P2RY6, B4GALNT3, RTL6, JADE3, BBX, CALU, CCDC186, CCL22, RFT1, BUD13, PANK1, IRF2BP2, PALM, PPA2, VAV2, CDC50A, ARID5A, TPT1, THAP12, R3HCC1L, PTK2B, SNX24, MAP3K1, SEC31A, RNF135,
CDKL3, TSPAN8, TRBV4-1, FAM219A, SLC12A6, SEMA3C, EIPR1, TLR5, LYSMD2, MDFI, NEU1, PDIA4, ARL2BP, RNF217, GUCY1A2, ZNF653, B4GALNT4, ARID2, HPS4, RABL2B, ACTR8, TMEM33, RETREG3, HRCT1, TDRD15,
FOXA3, SETDB1, RFXAP, OSBPL9, ERI1, RNF41, RPS27A, CHORDC1, DCK, CMYA5, ALG1, KNSTRN, LZTS2, NCKAP1, CAMTA1, ZNF362, ZSWIM9, CDKN2AIP, H6PD, GIGYF1, BEND6, XXYLT1, RACGAP1, RPL17-C18orf32, ZBED5,
LPP, ARL6IP6, RNASE11, MIPOL1, RBCK1, GDE1, MCUB, CYB561D1, UBE2E3, PSMB5, IARS1, ZNF516, POFUT2, GID4, SPTBN1, RPL13A, SLC9B2, PIH1D1, CISD1, H2AC7, ARHGEF1, FOXC1, B9D1, DUSP8, STPG1,
UBASH3B, ZFAND5, DRC3, DTWD1, ARNT, KCNK15, ZMAT5, PLSCR2, SUMO3, VPS72, NR3C2, BFSP1, NRAS, TRMT10C, RHOT1, CGB7, ZMYND15, SACK1C, CENPU, SLC4A3, CNIH3, OXSR1, NUAK1, ELP1, MAGI3,
SERINC4, CDKL1, SLC6A6, SEC61G, PHAX, WDHD1, CNTN4, CNBP, TBC1D5, SP1, GJB3, LGALS1, DSN1, MAN1A2, PRXL2B, PDCD7, SNX3, GUCY1B1, TMEM255A, SLC4A11, HDGFL3, PDCD10, NKX3-1, TMEM253, UBE2D2,
SYF2, PKN1, SP4, ANXA2, ATP6V1A, FUT7, LEPROT, ANKRD10, FBXL17, MMP14, SHKBP1, RALY, JMJD4, RSAD2, PLIN5, C18orf21, EMC6, FAM20C, NLGN2, ARMH1, EVC2, MTDH, TRMT11, PHC1, KIAA1586,
SLC30A6, SF3A1, TRAF5, INKA2, EFHD1, TSTD2, DLX6, MCRS1, CLCC1, ZNF146, PPARA, FAT1, DYNLT1, MED9, SQSTM1, DPH5, ARID4B, PSME3IP1, WDR53, DDX49, LRTOMT, MT2A, MCM8, HDDC3, ZFPL1,
HK2, CLMB, TMCO6, FOXRED2, SCARB1, HMX3, GNGT1, TGFBRAP1, DNAAF2, B4GALT3, GTF2IRD2B, CDKN2A, OS9, CDK5RAP3, TMEM101, DNAJB8, BCKDK, EYA2, CASP3, ZNF83, FAM43B, MCM9, SHISAL2A, NFIC, RECQL,
RGS12, PHF7, GAS2L3, MCCC1, FDXACB1, CFAP144, COA5, SRRM2, NFKB2, NDE1, TOR1AIP2, KIF11, ELOVL7, PAK1IP1, CHRNB1, RTF2, RPL26, ISM2, FOXJ3, CD2BP2, FUS, PCDHGC3, COL4A5, BARX2, DCAF12,
HAPLN1, SPAG6, R3HDM2, EPHB1, PEAK1, TPRA1, SYDE2, GPATCH8, RAD17, NOXO1, CLCN4, F8, MORF4L1, MNMIP1, RPSA, ABHD13, VEGFB, NOLC1, CDYL, MAK, SYS1, AP5Z1, MEN1, NUDT17, SYPL1,
SMPD2, HAUS1, SCD, LSM14B, EMB, RAB32, ADAMTS6, FUBP3, CFAP20, KIF21B, COG4, RXRA, LMTK1, DBP, AGBL5, RAB11A, PLIN3, MYO5C, PNPLA4, NRG3, MPZ, ZFP36L1, PLEKHA8, BHMT, ADAP1,
TIFA, URGCP, CLCF1, TRNT1, ZNF524, MRPS30, BUB1B, MAGEF1, FIBP, ITGA9, MBP, FBXL13, RPS21, FBXO3, PAIP1, MATCAP1, PPHLN1, SPANXB1, SNRPE, H2BC26, RBBP5, FH, CNBD2, HSD17B12, HOPX,
RNF38, VMA22, PCSK1N, LEFTY1, FAM133A, SCAMP1, SLC25A3, MRM2, CUL9, PABIR2, MCF2L2, IMPACT, TMED5, ACOT8, ELP2, NOSTRIN, AURKA, ANKRD45, MTFR1L, KLHL2, PPP1R8, ETHE1, INTS7, TMEM38A, LYSET,
EIF2A, DHDDS, CBX3, TM9SF2, LLPH, RIF1, TRIM6, ASRGL1, IKBKE, MAP6D1, WIF1, HAUS4, IQCB1, RRAS2, PRRT1B, UQCRQ, XPNPEP1, ZNF621, LIMS2, BCL6B, RTN3, ZNF567, NTHL1, RASGRF1, MFAP1,
TNRC6B, NTAN1, AXIN2, TIMMDC1, UBAC2, ASB1, NUP133, PTPN22, INTS12, VSTM1, FZD2, SLIT2, ABHD14A-ACY1, C6orf89, PRR3, ZBTB40, CHIC1, NCBP2AS2, ADCY1, RPUSD4, COQ2, UBE2T, ZNF280D, PRICKLE2, TGFBR3,
NAXD, ARRDC3, TZMP1, C9orf72, GPX7, NEK9, THAP11, UBA2, SRF, TRAPPC2L, SMDT1, HEATR5A, COPS8, ISG20L2, RGS11, TIGD4, CLIP1, LETMD1, PILRA, RIN1, ZNF609, CHST3, IFT27, AP3M2, TRIQK,
TRAPPC2B, ADAMTS10, CCDC62, OSGIN2, ZNF627, MTERF4, DZIP1L, ETAA1, CHEK2, PLK2, HIF1A, MFSD11, CFAP298, ZNF497, RABAC1, MRPL20, TUT1, TIAM2, ULK3, ADCY8, TMEM14A, SIK2, NECAP2, DARS2, PHTF1,
MGAT5B, TAX1BP3, ATF7IP, NDRG4, AFG2A, PAQR4, ADGRG6, CCL24, MTFR2, ABCB10, TPM3, NFYB, MUTYH, KIF15, LIG1, DDX6, ZNF689, IMMT, WWP1, ANKUB1, AAGAB, GPC5, IDE, SCARB2, RIMKLA,
NRBP1, SAXO1, TMC1, GORASP2, APOBEC3C, PWWP2A, ZSWIM3, TTC24, PFDN2, ENSA, VPS16, ADAM15, TRIM26, TSPO, KDM3B, TMEM121, PFKP, SLC35E2B, GABARAPL2, MAU2, PODXL2, METRNL, SRC, SMIM8, GTF2E2,
ZFY, B4GALT1, GOLGA7B, ZNF576, PROX1, ANKMY1, BRAF, ACTL6B, SC5D, S100A16, TMEM79, NUAK2, SEMA4B, PPP1R14A, HROB, PCLAF, CETN3, PRADC1, CFHR1, MTERF1, ANXA4, AKT3, UEVLD, ADAMTSL3, DERL2,
SLMAP, CDK2AP2, KRABD4, SLC25A10, MTCH1, ITPKB, SOX21, ZNF484, ZNF236, GLE1, FBXO36, OTUB1, AKT1S1, LONP1, CDC14A, TMPPE, ARHGEF10L, ZNF385A, RBM22, FOSL1, ITGA5, FAM3C, SUPT6H, S100A13, PHLPP1,
USP15, FOXA1, TSPOAP1, RNF13, WBP4, SIPA1L2, ZNF610, SCO2, CDC42EP1, SDCCAG8, DMKN, DMAP1, SNX21, COQ4, MECP2, PARP16, IL16, ATMIN, SUPT20H, VAMP5, LRRIQ3, ROR2, DYNC2LI1, SGO1, COPB2,
IP6K1, IDI1, STXBP6, CD300LG, CBX7, PPM1D, RECK, PLXNC1, PTGR2, GLMN, KRT4, MDGA1, UPF3B, PDZD2, PPIH, ARRDC1, KMT5B, TCN2, COX17, PLA2G2C, ALDH1B1, QDPR, JAK2, FAM221A, MZF1,
PHF5A, ZNF93, DOCK2, BTNL9, LZTFL1, LDAH, SARM1, GFRA1, TEX10, CAPN12, PNISR, NBAS, SLC31A1, SEPTIN2, TXNDC12, RIBC2, CACNA2D4, FRMPD1, DALRD3, AP3D1, CDC26, RACK1, ZFAND2B, KCNH3, GATAD2A,
ZNF626, SPATA6, IRF2BPL, SMYD2, TRAFD1, CHKB-CPT1B, NETO2, RLIG1, MTOR, CDC34, NDUFAF7, TRIB3, ZAP70, NPM2, ZNF225, MAEL, FGD4, HAUS7, GIMAP7, MOV10, ZNF710, TECPR1, IFT56, PTMS, PLEKHG3,
MIA3, MYO10, B3GNT8, SNX1, CATIP, ZDHHC13, ZNF180, SETD9, ARHGEF40, PEX26, PCLO, ANKRD33B, ATP1B3, POLR2H, DCLRE1A, SLC25A40, PRKAR1B, GAB1, SNRNP35, TMEM64, UFSP2, SART1, STOML2, ZNF512, RAB1A,
GPT, EEF1D, LRRC14, CCDC80, FNDC4, MOB1B, OAS3, ADA, INTS2, MBLAC2, ORC4, TBPL1, SELENOH, CDC16, SZT2, TIMM50, TMEM179, RANBP10, SUCLG1, NAIF1, B4GALT2, NFIL3, SLC43A1, ARL8A, TCF12,
CDK4, SEMA7A, CHRD, PPCS, ST3GAL2, ARPC5, ST7L, LAMB2, HADH, SAP30BP, ARHGAP44, CEP19, SLC23A2, UFSP1, RAP2A, DAD1, G3BP1, UQCRH, URI1, CRLF3, ARMC8, DRAP1, MDC1, SCLY, TKFC,
CLIC1, UQCC2, ANAPC7, ATP13A3, TICAM1, HES2, RRP36, MSRB2, HSPB3, PSMA2, AK6, BCAP29, CEP70, ALOXE3, PHF3, MICU3, NUP107, HEATR1, RPL9, BRINP3, BRCA2, KAT8, NDUFA6, TMOD1, STAG1,
AKAP19, FBXO43, ARHGAP5, DUS4L, H1-2, PLEKHA2, TCF7L2, UBE2Q2, CTTNBP2, PLPP5, VSTM5, SPATC1L, DCLRE1C, KLHDC4, NANOS1, ZNF470, GRIP1, ZNF202, RHBDD2, TALDO1, CIPC, RBMS1, CARNMT1, RPL8, PDE6D,
SSH3, KAT6A, AK5, HPCA, POMT2, FAM111A, TXN2, POLD4, UBE3D, SNX13, PAF1, SLC25A6, GABPB2, RUSC1, PLD6, KIF3C, TOP3A, AGTPBP1, MYL5, HES6, NOX5, ST6GAL1, RAB18, EEF1AKMT3, TMEM138,
RAP1A, UBR5, PRICKLE3, MMP16, BNIP2, FERMT2, MAPK7, BTG2, TAF1C, TNNI3K, LINC02694, API5, VSIG10, CCDC77, RIC8A, NUP43, PLCL2, MIER1, SETD1A, NDUFAF4, CDK12, KLHL13, DOLK, UHRF2, SVIL,
MPHOSPH8, ADIPOR2, HMGB2, NR0B2, TIMM44, MRPS31, H2AC6, MDP1, PDE8B, SGSM2, CDC42BPG, PPP4C, FOXL2NB, EPN3, RRN3, C1orf210, ARPIN-AP3S2, ARMC2, TTC13, WIPF2, PPOX, NTM, SINHCAF, EHMT2, DCAF4,
C6orf47, PRNP, KHSRP, MTNAP1, COMMD5, LIN7C, SNCB, GPR160, MYSM1, NID2, DAP, DHRSX, ASB3, ANXA9, EEF1G, LZTR1, EXOSC5, CCDC120, STC2, TMEM161B, MYD88, ABHD5, APLF, FUBP1, DDX25,
COL22A1, ZNF677, DHFR2, NOL8, RAB11FIP1, CRACR2B, GINS1, GPS1, PSMD5, MON2, ARHGAP1, RIOX2, PYM1, SPATA33, CA11, PRPF8, SNCA, CDC23, RIIAD1, MBD5, NKAPD1, BCAS2, OSBPL3, SLC25A15, GVQW3,
PRSS36, CACNA1F, KCNK13, RPH3A, TSPAN33, SMC6, PAK1, EIF2S3B, COG2, FGF20, UBTF, PRSS27, C1QTNF6, SLK, SENP6, NTPCR, TSTD3P, EVL, AGPAT3, XPO1, FZD5, GABBR2, OPN3, YTHDC2, MRAS,
NAB1, NSUN4, C17orf58, EBPL, KATNIP, HMMR, TRPM7, ERLIN1, TERF1, PTPN21, PDZD11, EIF3K, PIBF1, DDX47, C15orf61, CYP39A1, AVPI1, RASL11A, TMEM170A, ACD, SERPINB9, BPGM, CFAP54, CNP, CAPN9,
POLG, ETV4, LYRM1, LSM14A, MRFAP1L1, KLHDC9, NR2C1, LNPK, ARMC10, RAB22A, SLC71A3P, CCNB2, GDNF, UTP18, WDR59, LRRD1, VPS36, C10orf53, MORC4, CDKN1B, ETV5, FSCN2, PPP1R37, GNA12, MAP2K2,
DENND2D, SLC22A23, FAM110C, CFAP418, TNFRSF14, NDUFB6, DDX21, TCF3, PWWP2B, LYPLA2, NXF1, HOOK3, MCAM, BCL11A, LCE1B, ZNF48, YPEL5, SLC25A42, RPAP1, ZNF148, FRAT1, EPDR1, AKR1C2, GPRC5B, PSORS1C1,
GTF2H1, ANP32B, SSPN, PPID, C1orf74, SAYSD1, FOXD3, PRPS2, KSR2, MTMR12, TTC23, POLR1A, NUDT16L1, ARTN, C6orf136, LPIN2, CD276, STAU2, ITGB1, LRG1, HIBADH, ZNF396, AGPAT2, TMEM126B, SPA17,
NUP205, SUGP2, RAB3GAP1, CAMSAP2, DRAM2, DUSP6, RBFOX2, TRIP10, BRD3, MFSD12, SH3BGRL2, SRGAP1, ZAR1L, MIA2, PFKM, SPAG7, CAPZA1, PPP1R9A, FAM8A1, CENPM, PRPSAP1, PPIF, BEND5, SLC34A3, STIP1,
POMP, TMEM63A, TBCEL, CTCF, EXOC2, GIMAP1, ITGB8, MED20, GARRE1, SOWAHC, HOMEZ, ABCA3, LRAT, IGLV3-19, EIF2B5, PCNX3, ANKRD13B, FAR1, MYO1D, EBAG9, ZNF623, ANKRD53, SPMIP8, SUCLG2, CREB3L2,
MORN4, ADPRHL1, TRNAU1AP, PABPC4, GAPDH, FCGRT, PIH1D2, PHB1, WDR5B, NPDC1, KLHL18, PELI3, USP32, CENPS, RBM38, TMEM97, HOMER1, PRRT4, RPAIN, MYBBP1A, NUDT7, CBR4, SLC33A2, UPK2, TBXAS1,
PNRC2, LIPG, EIF4E2, PNPLA6, CCDC170, ZNF655, TBL1XR1, TMED1, CH25H, EFCAB14, MED28, ERLEC1, RAB7A, VPS51, ZC3H14, GNG12, SERPINE1, BORCS7-ASMT, GMPS, MAP3K5, RHOB, SNX29, TOMM5, FSBP, TBL1X,
ISG15, TARBP2, MICAL2, ZNF658, ATM, SHC1, DYNC1LI2, CENPE, P2RX1, ZNF789, RBM10, DMRT3, BBC3, GTPBP3, GOPC, CYP4V2, NDUFS1, PRKN, FBXL14, H2BC17, CSK, ZNF37A, ZYG11A, KIF18A, ZNF287,
TAS2R60, ZNF850, ASAH2B, TRNP1, ANKRD16, LACTB, COL8A2, EME2, ZNF135, IGSF8, CCDC116, DNAJC27, NFYC, ZFP90, POLR3GL, COPZ1, TNNT2, MGAT3, SKIL, ZNF830, MAGEB10, SETDB2, PPP5D1P, HSD17B7, RYK,
SIRT2, ZBTB5, DNALI1, DDX39B, UBXN6, PITPNC1, SON, KCTD13, CUTC, MEIS2, PCDH1, CFAP20DC, SEC14L1, SLC25A13, TMEM229B, EOGT, TRDJ1, RAB11FIP3, LMNB2, MYBL1, TOB1, KLHDC3, ROBO4, GPALPP1, ADAM22,
ZNF770, AMBRA1, S100A11, NKX6-1, HLTF, RAB3IL1, HIF3A, NXPE3, SENP3-EIF4A1, PAQR5, CCDC92, ABTB2, STARD7, RIMS2, APCDD1, CACFD1, MYCBPAP, TMEM92, SENP1, RNF7, FIZ1, CHP1, MESP1, LUZP1, RIC1,
CTAGE1, ADSL, RPS25, TNN, WDR48, ERVW-1, SLC16A6, YTHDF2, PLK4, RHEB, RABEP1, NANS, TLX1, BLCAP, GET4, NGEF, CIMAP1C, RGS3, OPA1, TRIM71, NUP88, PITX1, TMEM147, PIKFYVE, MT1G,
CCDC112, RPL12, ERCC1, GEMIN7, GRSF1, ABL1, ACTR3B, HSPA8, TMEM127, BATF2, PARVB, EHBP1L1, TRMT44, GMIP, FCGR2A, FXYD1, PHYKPL, MXD1, SERP1, FOLH1, CEP135, FBXL9P, ANPEP, LYNX1, DCAF13,
UBE2D4, FN3K, PCMT1, TVP23B, NOD1, LAMTOR1, PHF20L1, PACSIN3, CNTNAP1, TIMELESS, KLF5, MPDZ, MRPS33, DDX5, BCAR1, TBCE, GABARAPL1, PRH1, FBXL6, PLBD2, FAHD1, GNAI1, NKAP, INSIG1, CASTOR2,
PRR9, MID2, PPP2R2D, EXOSC10, PAQR9, MVD, RCE1, TMEM268, RPL14, MEAK7, PARP11, TTLL9, METTL16, KCTD15, NAT9, PBRM1, CD22, ARVCF, SAMD13, USE1, RCBTB1, TRRAP, MCL1, RPS6KA4, HSF2,
GEM, BRAT1, CPSF7, CHFR, MT1F, TBCCD1, LEKR1, LETM2, LGALS8, GPANK1, TNFRSF18, ATP11B, WHRN, HDHD3, PMP22, NHP2, CISD3, VPS11, MTA1, MPHOSPH9, FXR1, CDK20, DNMBP, RAD23B, MBD3,
TMEM98, PRDX5, VGLL3, R3HCC1, FASN, XRRA1, CPNE2, RABGEF1, ALDOA, FBRS, LARP4B, TOMM20L, CYP7B1, C18orf32, SLC9A6, RUBCN, STX8, RPL5, COL4A6, PRPF38A, PALB2, MICALL2, SLC1A5, SKIC8, USP4,
AAMDC, ZNF875, KDELR3, ATXN10, IWS1, RAB8A, SCAF4, KLLN, CTNNA2, CMC1, PTPN9, LZTS1, COMMD8, NRXN2, GPR137C, DHTKD1, HCFC2, MSI1, DENND1A, MCM3, HOXD8, ABHD1, DUSP12, MUC1, WDR7,
RBPJ, RBBP4, TSPAN10, IRX3, ZNF445, FOXF1, ZNF718, USP17L23, TOR1AIP1, TNNT1, MEF2B, ZNF805, ANKS3, MGME1, ZNF391, NDUFS6, DGKH, SLC4A7, ATP5MC2, FLAD1, ANKRD49, ALG3, SYNRG, USP49, ARHGEF28,
DCAKD, ZBTB11, FNDC8, SMLR1, CRYBG2, ZC3H7A, TTC23L, BOLA3, LMBRD1, DCAF17, PARD6G, JSRP1, MMS19, LTBP4, CLDND2, HMGCR, TOMM22, MAL2, RBM47, SLC45A1, WWC1, ENTREP3, CCNT2, LRRC28, POLL,
KNOP1, ZNF574, ZNF808, SLC25A51, PHF12, SLC71A1, TSPAN4, GNG5, USP27X, CDK5R2, PRPF4, CENATAC, BHLHA9, PRDM4, ANAPC15, TMEM160, SKP1, ZNF891, CCDC152, PHF11, PDF, LEAP2, DDX59, HES5, TUBA4B,
ZNF365, CIRSR, ASAP3, SIAH2, LGALSL, TJP1, MIOS, ZIK1, PRELID3A, SLC34A1, LEO1, CTHRC1, ZNF341, EIF4A3, PTGES3L, ATP10D, ARL14EP, CATSPER2, PPP1R14B, CWC15, ARID1A, PRPF40A, USP44, FMO5, AFDN,
PRXL2C, CDR2, CAMSAP3, LAS1L, ZBTB38, TASOR2, DET1, ILK, INPP5K, HDAC5, NDUFAF6, NCOA7, DNAJC7, RNF157, ZNF557, SLC8A1, IKBIP, THAP10, NDUFB10, MRTO4, TUBGCP5, NUSAP1, BCL7A, DCAF12L2, DPH3,
ELFN1, MRPL37, LBR, PTTG1IP, SYNE2, CEP41, PKD2L2, SERTAD3, PRPS1, CYB5D2, ILF3, USP30, NRIP1, TIPARP, SMIM15, PRDM11, TMEM50B, C16orf95, DUS1L, MICOS13, MCF2L, ZFYVE21, SLC22A5, FBXL20, CERKL

Transcription factor: ZFX (zinc finger protein X-linked)
